acyl-CoA dehydrogenase activity
Pseudomonas aeruginosa PAO1, Gene Ontology annotations

Catalysis of the reaction: a 2,3-saturated acyl-CoA + H+ oxidized [electron-transfer flavoprotein] = a (2E)-enoyl-CoA + reduced [electron-transfer flavoprotein].

Identifier: GO:0003995
Synonyms: acyl CoA dehydrogenase activity; acyl coenzyme A dehydrogenase activity; acyl-CoA reductase activity
Parent terms: is a oxidoreductase activity, acting on the CH-CH group of donors, with a flavin as acceptor
Child terms with annotated genes: glutaryl-CoA dehydrogenase activity (1); long-chain fatty acyl-CoA dehydrogenase activity (2); short-chain fatty acyl-CoA dehydrogenase activity (2); medium-chain fatty acyl-CoA dehydrogenase activity (1)
Aspect: molecular function
Evidence codes: IBA biological aspect of ancestor; IEA electronic annotation

Genes annotated directly (2):
- gcdH (glutaryl-CoA dehydrogenase): enables, IEA
- PA0746 (acyl-CoA dehydrogenase): enables, IEA

Genes annotated directly: enables, IEA; IBA (13):
- atuD (citronellyl-CoA dehydrogenase)
- liuA (isovaleryl-CoA dehydrogenase)
- PA0879 (acyl-CoA dehydrogenase)
- PA1187 (acyl-CoA dehydrogenase)
- PA1535 (acyl-CoA dehydrogenase)
- PA1631 (acyl-CoA dehydrogenase)
- PA2552 (acyl-CoA dehydrogenase)
- PA2815 (acyl-CoA dehydrogenase)
- PA3593 (acyl-CoA dehydrogenase)
- PA3972 (acyl-CoA dehydrogenase)
- PA4435 (acyl-CoA dehydrogenase)
- PA4979 (acyl-CoA dehydrogenase)
- PA4995 (acyl-CoA dehydrogenase)

Genes annotated directly: enables, IBA (9):
PA2330, PA2346, PA4994, PA3939, PA2324, PA2347, PA2325, PA1020, PA2550

Further genes annotated to more specific terms (1):
- PA2355 (FMNH2-dependent monooxygenase)
